Organism: Mus musculus
Source: Mouse Genome Informatics, Mammalian Phenotype annotations of single-gene genotypes

Genes whose perturbation gives this phenotype (1):
- Slc4a5 (solute carrier family 4, sodium bicarbonate cotransporter, member 5): Slc4a5<tvrm77>/Slc4a5<tvrm77> PMID:35216333

Phenotype: increased c-wave amplitude
increase in the size (height or maximum displacement) of the c-wave as measured in the electroretinogram
Identifier: MP:0020962
Parent terms: is a abnormal c-wave amplitude
